Organism: Mus musculus
Source: miEAA, miRTarBase mature

microRNAs (10):
mmu-miR-1195 mmu-miR-338-5p mmu-miR-466k mmu-miR-669d-5p mmu-miR-466n-5p mmu-miR-466d-5p mmu-miR-3089-5p mmu-miR-3082-3p mmu-miR-466l-5p mmu-miR-466i-5p

microRNA set: Tiprl
